Organism: Homo sapiens
Source: Enrichr library DisGeNET
Set type: genes associated with a disease
Resource: https://www.disgenet.org

Genes (25):
- ABCD2 (ATP binding cassette subfamily D member 2)
- APOC3 (apolipoprotein C3)
- CD83 (CD83 molecule)
- CRH (corticotropin releasing hormone)
- CYP17A1 (cytochrome P450 family 17 subfamily A member 1)
- CYP19A1 (cytochrome P450 family 19 subfamily A member 1)
- DEFB1 (defensin beta 1)
- DEFB4A (defensin beta 4A)
- DEFB4B (defensin beta 4B)
- F2RL1 (F2R like trypsin receptor 1)
- IGF1 (insulin like growth factor 1)
- IL10 (interleukin 10)
- IL17A (interleukin 17A)
- IL1A (interleukin 1 alpha)
- IL1B (interleukin 1 beta)
- LMLN (leishmanolysin like peptidase)
- MSMB (microseminoprotein beta)
- MST1 (macrophage stimulating 1)
- NR1I2 (nuclear receptor subfamily 1 group I member 2)
- S100A7 (S100 calcium binding protein A7)
- SLC52A1 (solute carrier family 52 member 1)
- TLR2 (toll like receptor 2)
- TLR4 (toll like receptor 4)
- TMPRSS13 (transmembrane serine protease 13)
- TNF (tumor necrosis factor)

Gene list: Acne Vulgaris
